eye pigmentation
Homo sapiens, miEAA, miRPathDB GO Biological process mature

microRNAs (2):
hsa-miR-4782-5p hsa-miR-5706
